Organism: Mus musculus
Source: miEAA, miRWalk GO mature

microRNAs (12):
mmu-miR-425-5p mmu-miR-145a-5p mmu-miR-223-3p mmu-miR-126a-3p mmu-miR-340-5p mmu-miR-19b-3p mmu-miR-26a-5p mmu-miR-124-3p mmu-mir-29a mmu-miR-1a-3p mmu-miR-15a-5p mmu-miR-297a-5p

microRNA set: GO0035014 phosphatidylinositol 3 kinase regulator activity
